Relations of Homo sapiens POPDC3 in curated interaction databases, through Pathway Commons

POPDC3 interacts with SCRN1 (IntAct/BioGRID) [PMID 28514442, 33961781].